PHKG1
Homo sapiens, Harmonizome dataset Kinase Library Serine Threonine Kinome Atlas

phosphorylase kinase, gamma 1 (muscle). This gene is a member of the Ser/Thr protein kinase family and encodes a protein with one protein kinase domain and two calmodulin-binding domains. This protein is the catalytic member of a 16 subunit protein kinase complex which contains equimolar ratios of 4 subunit types. The complex is a crucial glycogenolytic regulatory enzyme. This gene has two pseudogenes at chromosome 7q11.21 and one at chromosome 11p11.12. Multiple transcript variants encoding different isoforms have been found for this gene. [provided by RefSeq, May 2012] (NCBI Entrez Gene Database, 5260)

Set type: kinase
Association: substrate-kinase associations from high-thorughput phosphoproteomics data
Measurement: protein phosphorylation by PSPA

Genes (100):
- UBE2O (ubiquitin conjugating enzyme E2 O)
- ARHGAP39 (Rho GTPase activating protein 39)
- KCNJ8 (potassium inwardly rectifying channel subfamily J member 8)
- FRMD8 (FERM domain containing 8)
- MYBPC3 (myosin binding protein C3)
- NCF1 (neutrophil cytosolic factor 1)
- RUNDC3A (RUN domain containing 3A)
- NECTIN4 (nectin cell adhesion molecule 4)
- TRIM17 (tripartite motif containing 17)
- PPARGC1A (PPARG coactivator 1 alpha)
- PRICKLE3 (prickle planar cell polarity protein 3)
- HEXIM1 (HEXIM P-TEFb complex subunit 1)
- TIMELESS (timeless circadian regulator)
- RPL27A (ribosomal protein L27a)
- LEMD2 (LEM domain nuclear envelope protein 2)
- GANAB (glucosidase II alpha subunit)
- RAB25 (RAB25, member RAS oncogene family)
- TACC2 (transforming acidic coiled-coil containing protein 2)
- MKI67 (marker of proliferation Ki-67)
- ATF1 (activating transcription factor 1)
- MARCKSL1 (MARCKS like 1)
- ARHGEF17 (Rho guanine nucleotide exchange factor 17)
- RALGAPA2 (Ral GTPase activating protein catalytic subunit alpha 2)
- PLXNB1 (plexin B1)
- SEMA6A (semaphorin 6A)
- SACK1H (scaffolding CK1 anchoring protein H)
- DENND3 (DENN domain containing 3)
- MYO18A (myosin XVIIIA)
- CDC42BPA (CDC42 binding protein kinase alpha)
- DDX3X (DEAD-box helicase 3 X-linked)
- SH3BP2 (SH3 domain binding protein 2)
- RPL28 (ribosomal protein L28)
- ADD2 (adducin 2)
- ADD1 (adducin 1)
- STK39 (serine/threonine kinase 39)
- CEP170B (centrosomal protein 170B)
- RASAL2 (RAS protein activator like 2)
- RASAL3 (RAS protein activator like 3)
- PIK3AP1 (phosphoinositide-3-kinase adaptor protein 1)
- SOX9 (SRY-box transcription factor 9)
- ZZEF1 (zinc finger ZZ-type and EF-hand domain containing 1)
- PLEKHG3 (pleckstrin homology and RhoGEF domain containing G3)
- NEO1 (neogenin 1)
- KLF10 (KLF transcription factor 10)
- PTTG1 (PTTG1 regulator of sister chromatid separation, securin)
- ARHGAP9 (Rho GTPase activating protein 9)
- FARP2 (FERM, ARH/RhoGEF and pleckstrin domain protein 2)
- S1PR1 (sphingosine-1-phosphate receptor 1)
- PLEKHA5 (pleckstrin homology domain containing A5)
- ACAP1 (ArfGAP with coiled-coil, ankyrin repeat and PH domains 1)
- LPCAT2 (lysophosphatidylcholine acyltransferase 2)
- DUOX1 (dual oxidase 1)
- MAP3K11 (mitogen-activated protein kinase kinase kinase 11)
- RGS18 (regulator of G protein signaling 18)
- GTSE1 (G2 and S-phase expressed 1)
- SRRM2 (serine/arginine repetitive matrix 2)
- MARCKS (myristoylated alanine rich protein kinase C substrate)
- CDCA7L (cell division cycle associated 7 like)
- MORC3 (MORC family CW-type zinc finger 3)
- REV3L (REV3 like, DNA directed polymerase zeta catalytic subunit)
- KRT18 (keratin 18)
- PRM2 (protamine 2)
- ANKRD33B (ankyrin repeat domain 33B)
- PEBP1 (phosphatidylethanolamine binding protein 1)
- ETHE1 (ETHE1 persulfide dioxygenase)
- ILF3 (interleukin enhancer binding factor 3)
- SLA (Src like adaptor)
- KCTD10 (potassium channel tetramerization domain containing 10)
- CYTH2 (cytohesin 2)
- NUMBL (NUMB like endocytic adaptor protein)
- ABCB1 (ATP binding cassette subfamily B member 1)
- PPHLN1 (periphilin 1)
- CDCA2 (cell division cycle associated 2)
- BMPER (BMP binding endothelial regulator)
- MTCL2 (microtubule crosslinking factor 2)
- PCF11 (PCF11 cleavage and polyadenylation factor subunit)
- SUCO (SUN domain containing ossification factor)
- FXYD1 (FXYD domain containing ion transport regulator 1)
- GRM7 (glutamate metabotropic receptor 7)
- TWIST1 (twist family bHLH transcription factor 1)
- PFKFB2 (6-phosphofructo-2-kinase/fructose-2,6-biphosphatase 2)
- NET1 (neuroepithelial cell transforming 1)
- CREB1 (cAMP responsive element binding protein 1)
- LARP4B (La ribonucleoprotein 4B)
- RAPH1 (Ras association (RalGDS/AF-6) and pleckstrin homology domains 1)
- RASSF1 (Ras association domain family member 1)
- NOLC1 (nucleolar and coiled-body phosphoprotein 1)
- GIT2 (GIT ArfGAP 2)
- NUMB (NUMB endocytic adaptor protein)
- BMP2K (BMP2 inducible kinase)
- DDX39A (DExD-box helicase 39A)
- BLVRA (biliverdin reductase A)
- LIMK2 (LIM domain kinase 2)
- KCNH2 (potassium voltage-gated channel subfamily H member 2)
- EIF3E (eukaryotic translation initiation factor 3 subunit E)
- PPP1R3G (protein phosphatase 1 regulatory subunit 3G)
- PYGB (glycogen phosphorylase B)
- PYGM (glycogen phosphorylase, muscle associated)
- SNX17 (sorting nexin 17)
- DDX20 (DEAD-box helicase 20)
